cytolytic granule (GO:0044194)
Homo sapiens, miEAA, GO Annotations indirect mature

microRNAs (129):
- hsa-miR-106a-5p
- hsa-miR-106b-5p
- hsa-miR-122-3p
- hsa-miR-122-5p
- hsa-miR-1248
- hsa-miR-1251-3p
- hsa-miR-125a-3p
- hsa-miR-1303
- hsa-miR-1304-3p
- hsa-miR-1307-3p
- hsa-miR-130b-5p
- hsa-miR-138-2-3p
- hsa-miR-141-3p
- hsa-miR-143-5p
- hsa-miR-146a-3p
- hsa-miR-150-5p
- hsa-miR-155-5p
- hsa-miR-17-5p
- hsa-miR-186-3p
- hsa-miR-193b-5p
- hsa-miR-1976
- hsa-miR-200a-3p
- hsa-miR-205-3p
- hsa-miR-20a-5p
- hsa-miR-20b-5p
- hsa-miR-212-5p
- hsa-miR-216a-5p
- hsa-miR-2276-3p
- hsa-miR-2355-5p
- hsa-miR-302a-3p
- hsa-miR-302b-3p
- hsa-miR-302c-3p
- hsa-miR-302d-3p
- hsa-miR-302e
- hsa-miR-3135b
- hsa-miR-3152-3p
- hsa-miR-3152-5p
- hsa-miR-3155a
- hsa-miR-3155b
- hsa-miR-335-5p
- hsa-miR-33a-5p
- hsa-miR-33b-5p
- hsa-miR-3613-3p
- hsa-miR-3652
- hsa-miR-365a-3p
- hsa-miR-365b-3p
- hsa-miR-3663-5p
- hsa-miR-3665
- hsa-miR-3674
- hsa-miR-372-3p
- hsa-miR-373-3p
- hsa-miR-374a-5p
- hsa-miR-374b-5p
- hsa-miR-3923
- hsa-miR-3934-5p
- hsa-miR-411-5p
- hsa-miR-4279
- hsa-miR-4284
- hsa-miR-4297
- hsa-miR-4430
- hsa-miR-4444
- hsa-miR-4449
- hsa-miR-4480
- hsa-miR-4638-5p
- hsa-miR-4662a-5p
- hsa-miR-4722-3p
- hsa-miR-4731-5p
- hsa-miR-4757-5p
- hsa-miR-4772-3p
- hsa-miR-4774-3p
- hsa-miR-4778-3p
- hsa-miR-483-5p
- hsa-miR-484
- hsa-miR-5001-3p
- hsa-miR-504-3p
- hsa-miR-5089-5p
- hsa-miR-512-3p
- hsa-miR-516a-5p
- hsa-miR-519d-3p
- hsa-miR-520a-3p
- hsa-miR-520b-3p
- hsa-miR-520c-3p
- hsa-miR-520d-3p
- hsa-miR-520e-3p
- hsa-miR-520g-3p
- hsa-miR-520h
- hsa-miR-526b-3p
- hsa-miR-532-5p
- hsa-miR-5581-5p
- hsa-miR-5589-5p
- hsa-miR-5693
- hsa-miR-5698
- hsa-miR-607
- hsa-miR-619-5p
- hsa-miR-640
- hsa-miR-6499-3p
- hsa-miR-6506-5p
- hsa-miR-6511b-5p
- hsa-miR-657
- hsa-miR-6722-5p
- hsa-miR-6727-3p
- hsa-miR-6736-3p
- hsa-miR-6741-3p
- hsa-miR-6744-3p
- hsa-miR-6747-3p
- hsa-miR-6752-3p
- hsa-miR-6778-3p
- hsa-miR-6780a-3p
- hsa-miR-6787-3p
- hsa-miR-6789-3p
- hsa-miR-6791-3p
- hsa-miR-6802-3p
- hsa-miR-6811-5p
- hsa-miR-6819-3p
- hsa-miR-6829-3p
- hsa-miR-6832-5p
- hsa-miR-6836-3p
- hsa-miR-6843-3p
- hsa-miR-6848-3p
- hsa-miR-6875-3p
- hsa-miR-6877-3p
- hsa-miR-6878-3p
- hsa-miR-6881-3p
- hsa-miR-6890-3p
- hsa-miR-7111-3p
- hsa-miR-764
- hsa-miR-7844-5p
- hsa-miR-877-3p
- hsa-miR-93-5p
